Organism: Sus scrofa
Source: Gene Ontology annotations
Aspect: biological process
Evidence codes: IBA biological aspect of ancestor; IEA electronic annotation

Genes annotated directly (2):
- HHATL (hedgehog acyltransferase like): involved in, IBA
- SQSTM1 (sequestosome 1): involved in, IEA

Further genes annotated to more specific terms (138):
FSCB LOC102165807 ADGRB1 AXIN1 DCUN1D4 SPRTN CTNNB1 CRY1 SPSB4 FANCI EPAS1 SVBP CAMLG LOC100519023 VEGFA PSMD10 DAXX DDX3X AIDA UBE2V2 CDK1 BEX3 TNIP1 RELA PRMT3
PRICKLE1 SPOPL FLCN PAXIP1 ARNT VCP RIPK2 FBXO33 MTA1 PRKAR2A COMMD1 PTPN22 PIAS3 BEX4 GPS2 GSK3A STAT2 CASS4 NOP53 FANCM P3H1 HIF1A N4BP1 TRPV4 HSPA5
TBC1D7 TSPYL5 PLAA ISG15 NXN WNK1 PRKCG STUB1 TSPO LRRK2 USP4 RACK1 ADCYAP1 MUL1 FAM170A DCUN1D5 UBE3A BAG2 SPHK1 JAK2 HSPB1 OTUD4 AMER1 HDAC3 TNFAIP3
CAPN3 CRTAP PIK3R5 GNL3L A0A287BH83 IL15 CEP63 LAPTM5 PIAS1 CDC20 U2AF2 FBXW7 ERRFI1 PRKCE RWDD3 INAVA TRIM44 LEP EGR1 MINAR1 STK33 OGT IL4 FXYD1 RBX1
LOC100622590 NDFIP2 NNMT FOXF2 TPPP PINK1 DCUN1D3 CUL3 VPS28 IVNS1ABP BIRC2 TRIM21 PPIA WFS1 PIAS4 CEP78 FBXO4 MCCC1 FGF1 UFL1 MTBP SPRY2 XIAP KLHL40 MT3
UBQLN1 MARCHF7 UBXN1 THPO DNAJA1 C3 DCUN1D2 GTPBP4 SH3RF2 TGFBR1 NDFIP1 PHF23 KCTD10

GO term: regulation of protein modification process
Any process that modulates the frequency, rate or extent of the covalent alteration of one or more amino acid residues within a protein.
Identifier: GO:0031399
Parent terms: is a regulation of protein metabolic process
Regulates: regulates protein modification process
Child terms with annotated genes: regulation of protein phosphorylation (20); regulation of protein glutathionylation (1); negative regulation of protein modification process (57); positive regulation of protein modification process (76); regulation of protein deacetylation (3); regulation of post-translational protein modification (116)
